# DNA damage response, signal transduction by p53 class mediator resulting in cell cycle arrest (GO:0006977)

Organism: Mus musculus
Source: miEAA, GO Annotations indirect mature

microRNAs (25):
- mmu-miR-124-3p
- mmu-miR-291b-3p
- mmu-miR-200b-3p
- mmu-miR-295-3p
- mmu-miR-374b-5p
- mmu-miR-466j
- mmu-miR-30a-5p
- mmu-miR-10b-5p
- mmu-miR-466n-5p
- mmu-miR-669m-5p
- mmu-miR-466l-5p
- mmu-miR-466d-5p
- mmu-miR-466k
- mmu-miR-466i-5p
- mmu-miR-30c-5p
- mmu-miR-24-3p
- mmu-miR-429-3p
- mmu-miR-369-3p
- mmu-miR-138-5p
- mmu-miR-466m-5p
- mmu-miR-200c-3p
- mmu-miR-302d-3p
- mmu-miR-291a-3p
- mmu-miR-466h-5p
- mmu-miR-294-3p
